# methadone pharmacokinetics pathway

Organism: Homo sapiens
Source: Rat Genome Database Pathway Ontology annotations
Evidence codes: EXP inferred from experiment

The pathway of processing - absorption, distribution, metabolism or elimination - of methadone. Genetic variations can result in changes in the availability of the drug.

Genes annotated directly: EXP from SMPDB (10):
- CYP2B6 (cytochrome P450 family 2 subfamily B member 6)
- CYP2C19 (cytochrome P450 family 2 subfamily C member 19)
- CYP2C8 (cytochrome P450 family 2 subfamily C member 8)
- CYP2D6 (cytochrome P450 family 2 subfamily D member 6 (gene/pseudogene))
- CYP3A4 (cytochrome P450 family 3 subfamily A member 4)
- CYP3A7 (cytochrome P450 family 3 subfamily A member 7)
- GRIN1 (glutamate ionotropic receptor NMDA type subunit 1)
- GRIN2A (glutamate ionotropic receptor NMDA type subunit 2A)
- GRIN3A (glutamate ionotropic receptor NMDA type subunit 3A)
- OPRM1 (opioid receptor mu 1)

Identifier: PW:0001940
Parent terms: is a methadone drug pathway
